Organism: Homo sapiens
Source: ChEA3 tissue library, cervix
Content: genes co-expressed with the factor in samples of this tissue

Co-expressed genes (300):
RORC, CAMTA2, CLEC16A, PRR5L, MECR, LENEP, LINGO4, DDX11L1, SYNPO, PHYKPL, RP11-216N14.5, KRT87P, TRABD2B, RP11-627K11.3, PLD4, RP11-61G24.1, RP11-359B20.1, GPD1, SCUBE3, ZNF415P1, RP11-597M17.3, ROR2, ITM2BP1, RP11-561N12.8, ADGRD1,
RP11-597M17.2, ZNF526, SUMO2P18, DNAAF8, COL9A3, AFAP1, PUS1, MTHFSD, RP11-447H19.4, TSKU, GDF11, AVIL, GSTZ1, KRT86, H1-8, ZNF746, HMGN1P15, CHAC1, ATP4B, METTL22, TUBB8P1, ZNF142, PPARGC1B, PHKG1, ACP4,
POM121L7P, ZNF445, SLC35C1, POLR3KP2, TLE3, ACSF3, COBL, SIK2, PAX6, ZNF16, LHX4, RP11-241M13.2, CCR9, NEURL1, XYLT2, KCNJ9, NUTM2G, C11orf16, RIMS1, RIMS4, JADE1, TUBG1P, TYRO3, SCLY, RP11-12A20.12,
S100G, CHTOP, CYP2F1, TTC7A, RXFP4, VPS53, COG1, ANGPTL7, C9orf50, QRICH2, RPL7L1P3, ERGIC1, PSMD8P1, SESN2, BCAN, DAB2, STAC3, ATXN7L1, RP11-19G24.1, MTCYBP3, RP1-179P9.3, RP11-243J16.8, ZNF576, HCRTR1, SRGAP2,
GLI2, ZNF629, XRRA1, RP11-813P10.1, GNAO1, MAP3K12, RMND5B, TRABD2A, RP11-252I14.1, GS1-214D18.3, AC004893.10, TRIM7, IQCE, POLR1A, ENPP7, MVK, FOXO6, MGAT5B, SMG9, RPL29P11, ZNF687, NAALADL1, APOBEC2, RP3-389A20.5, LINC02693,
KSR1, ZNF575, ZNF444, CEP68, CTD-2134P3.2, RP11-440E5.1, DBP, MPST, SLC27A1, RP11-342M3.2, FAXDC2, GATA5, RP11-190A12.7, LOXL3, DHDDS, MTRFR, SCN4A, GIPC3, CEACAM19, RP11-451H23.1, RP11-484L7.2, HEXIM1, B3GALNT2, HSPA8P3, CBFA2T2,
SOX10, SNCG, JADE2, CFAP100, EGFLAM, ZNF544, MAMLD1, RP11-483M24.2, ACTL10, TRGV9, CBFA2T3, RHOBTB2, SPTLC3, RP11-644F5.10, ZBTB47, H1-9P, MZT1P1, PSMG4, HSD17B1, FTH1P24, PRDM11, TAMM41, NECAB3, RPRM, ECM1P1,
CPSF4, RPRD2, DDX11L8, GNB1L, BARHL1, FLAD1, HPD, NUTM1, CIMIP7, CSNK1D, AC009014.3, TAF13P2, HDAC4, TNS2, KAZALD1, SH3PXD2A, ZNF219, SGCA, DAGLA, FAM186B, AMER1, AACSP1, BORCS8, LRFN1, P4HA3,
RP11-115P21.1, ERG, PIP5K1P1, HOXC9, RP11-1110J8.1, RP11-157L3.9, CEP295NL, CACNB2, NECAP1P2, RNF220, CRY2, CTRB2, ECEL1P2, PRRX2, AKAP8P1, RCVRN, NRIP2, PVRIG2P, TBX1, RP11-11M20.2, RTN4RL1, AACS, RP11-1H8.4, PIK3C2B, INHBE,
C15orf62, HMGB1P23, LRRC4, CRTC3, COA1, LPCAT1, ZNF234, PPM1M, GOSR2, RTN4R, CXXC5, RP11-823P9.3, DNAH11, CISH, RP11-28B23.1, MEPCE, SPIRE2, RP11-162A12.3, CTC-461H2.2, CUX1, DLX3, GPT2, IGFL4, HNRNPA3P11, DCAF13P2,
RP11-532F6.2, NKX2-1, CBX4, BCOR, ERVFRD-1, PLIN4, GSK3A, CYB5R5, ZNF740, LHX3, ZNF221, MZT2A, IGHVII-44-2, PRR13P3, CCDC12, RP11-19G24.2, PHF12, MAP4, LRRC26, VPS4A, GPC2, RP5-1041C10.3, C20orf144, LMO4, CHADL,
AL596220.1, KNOP1, HSPB7, PCDH17, LA16C-431H6.6, CABLES1, RPL7L1P10, DCPS, NKX2-8, RP11-17E4.1, POLR3H, RP11-834C11.7, ZBTB35, CSPG4P12, FGF21, FOXL2, NYAP2, BCL9, RP11-347C18.4, RP5-862P8.3, CSTPP1, COL27A1, HECW1, TBX3, GPR162

Transcription factor: JDP2 (Jun dimerization protein 2)
